# rRNA processing

Organism: Candidozyma auris
Source: Gene Ontology annotations
Aspect: biological process
Evidence codes: IEA electronic annotation

Any process involved in the conversion of a primary ribosomal RNA (rRNA) transcript into one or more mature rRNA molecules.

Genes annotated directly: acts upstream of or within, IEA (32):
- CJI97_003092
- B9J08_004966
- CJI97_003052
- CJI97_002464
- CJI97_005448
- B9J08_003035
- CJI97_003714
- B9J08_004566
- B9J08_000910
- CJI97_004950
- B9J08_004320
- B9J08_003927
- CJI97_004651
- B9J08_003687
- B9J08_001430
- B9J08_005015
- CJI97_002053
- CJI97_002326
- CJI97_002981
- CJI97_005225
- B9J08_002952
- B9J08_002508
- B9J08_005426
- B9J08_003021
- B9J08_002981
- B9J08_001377
- B9J08_002135
- B9J08_003906
- B9J08_004502
- B9J08_004014
- CJI97_001173
- B9J08_001769

Further genes annotated to more specific terms (9):
- B9J08_002943
- B9J08_003288
- B9J08_003494
- B9J08_003963
- B9J08_004574
- B9J08_004807
- B9J08_004979
- B9J08_005488
- CJI97_001416

Identifier: GO:0006364
Parent terms: is a RNA processing; is a rRNA metabolic process; part of ribosome biogenesis
Child terms with annotated genes: rRNA modification (4); maturation of 5.8S rRNA (5); maturation of LSU-rRNA (2); endonucleolytic cleavage of tricistronic rRNA transcript (SSU-rRNA, 5.8S rRNA, LSU-rRNA) (5); maturation of SSU-rRNA (7)
